# glucosamine-6-phosphate deaminase activity

Organism: Macaca mulatta
Source: Gene Ontology annotations
Aspect: molecular function
Evidence codes: IBA biological aspect of ancestor; IEA electronic annotation

Catalysis of the reaction: D-glucosamine 6-phosphate + H2O = beta-D-fructose 6-phosphate + NH4.

Genes annotated directly (2):
- GNPDA2 (glucosamine-6-phosphate deaminase 2): enables, IEA; IBA
- GNPDA1 (glucosamine-6-phosphate deaminase 1): enables, IEA; IBA

Identifier: GO:0004342
Parent terms: is a deaminase activity
